Relations of Homo sapiens PEX5 in MSigDB transcription factor motif sets, through Pathway Commons

PEX5 has its expression controlled by JUN; LMO2; MEF2A; SP1.